GO0005925 focal adhesion
Rattus norvegicus, miEAA, miRWalk GO mature

microRNAs (7):
rno-miR-124-3p rno-miR-134-5p rno-miR-206-3p rno-miR-25-3p rno-miR-290 rno-miR-29b-3p rno-miR-92b-3p
